# biological process involved in symbiotic interaction

Organism: Candida albicans SC5314
Source: Gene Ontology annotations
Aspect: biological process
Evidence codes: IMP mutant phenotype

A process carried out by gene products in an organism that enable the organism to engage in a symbiotic relationship, a more or less intimate association, with another organism. The various forms of symbiosis include parasitism, in which the association is disadvantageous or destructive to one of the organisms; mutualism, in which the association is advantageous, or often necessary to one or both and not harmful to either; and commensalism, in which one member of the association benefits while the other is not affected. However, mutualism, parasitism, and commensalism are often not discrete categories of interactions and should rather be perceived as a continuum of interaction ranging from parasitism to mutualism. In fact, the direction of a symbiotic interaction can change during the lifetime of the symbionts due to developmental changes as well as changes in the biotic/abiotic environment in which the interaction occurs. Microscopic symbionts are often referred to as endosymbionts.

Genes annotated directly (14):
- WOR2 (Zn(II)2Cys6 transcription factor WOR2): acts upstream of or within, IMP PMID:33915113
- CHT2 (GPI-linked chitinase CHT2): acts upstream of or within, IMP PMID:33915113
- WOR4 (Wor4p): acts upstream of or within, IMP PMID:33915113
- WOR1 (transcription factor WOR1): acts upstream of or within, IMP PMID:33915113
- EFG1 (KilA-N domain-containing central transcriptional regulator EFG1): acts upstream of or within, IMP PMID:33915113
- HEX1 (Hex1p): acts upstream of or within, IMP PMID:37365160
- CZF1 (Zn(II)2Cys6 transcription factor CZRF1): acts upstream of or within, IMP PMID:33915113
- OFI1 (Ofi1p): acts upstream of or within, IMP PMID:37365160
- WOR3 (Wor3p): acts upstream of or within, IMP PMID:33915113
- NGS1 (Ngs1p): acts upstream of or within, IMP PMID:37365160
- SSN6 (transcription regulator): acts upstream of or within, IMP PMID:33915113
- INT1 (Int1p): acts upstream of or within, IMP PMID:10847632
- CPH2 (Cph2p): acts upstream of or within, IMP PMID:20435697
- AHR1 (Zn(II)2Cys6 transcription factor AHR1): acts upstream of or within, IMP PMID:33915113

Further genes annotated to more specific terms (131):
- AAF1 (C2H2-type transcription factor AAF1)
- ACE2 (DNA-binding transcription factor)
- ACO1 (aconitate hydratase)
- ADH1 (Adh1p)
- ALS1 (adhesin factor ALS1)
- ALS2 (Als2p)
- ALS3 (adhesin ALS3)
- ALS4 (Als4p)
- ALS5 (Als5p)
- ALS6 (Als6p)
- ALS7 (Als7p)
- ALS9 (flocculin)
- ARP2 (actin-related protein 2)
- BCR1 (transcription factor BCR1)
- BGL2 (glucan 1,3-beta-glucosidase)
- BIG1 (Big1p)
- BRG1 (GATA-type transcription factor BRG1)
- BST1
- CAALFM_C301260CA (uncharacterized protein)
- CAP1 (DNA-binding transcription factor)
- CAT1 (catalase A)
- CDC10 (septin)
- CDC19 (pyruvate kinase)
- CEK1 (mitogen-activated serine/threonine-protein kinase)
- CMI1
- CPH1 (homeodomain family transcription factor)
- CUP5 (H(+)-transporting V0 sector ATPase subunit c)
- CWH41 (Cwh41p)
- CYR1 (adenylate cyclase)
- EAP1 (adhesin EAP1)
- ECE1 (candidalysin)
- ECM33 (Ecm33p)
- EFH1 (KilA-N domain-containing transcriptional regulator EFH1)
- ENG1 (endo-1,3(4)-beta-glucanase)
- ENO1 (phosphopyruvate hydratase)
- FAS2 (trifunctional fatty acid synthase subunit)
- FBA1 (fructose-bisphosphate aldolase)
- FTR1 (high-affinity iron permease)
- GOA1 (Goa1p)
- GPM1 (phosphoglycerate mutase)
- GPR1 (Gpr1p)
- HAP43 (Hap43p)
- HIS4 (trifunctional histidinol dehydrogenase/phosphoribosyl-AMP cyclohydrolase/phosphoribosyl-ATP diphosphatase)
- HSL1 (protein kinase)
- HSP70 (Hsp70 family chaperone)
- HWP1 (adhesin factor HWP1)
- HWP2 (Hwp2p)
- HXK1 (hexokinase 1)
- HYR1 (Hyr1p)
- IMH3 (IMP dehydrogenase)
- IRS4 (Irs4p)
- KEX1
- KEX2 (kexin)
- MAD2 (spindle checkpoint protein)
- MET6 (5-methyltetrahydropteroyltriglutamate-homocysteine S-methyltransferase)
- MNT1 (alpha-1,2-mannosyltransferase KTR1)
- MNT2 (alpha-1,2-mannosyltransferase KRE2)
- MP65 (putative family 17 glucosidase)
- MRR2 (Mrr2p)
- MSB1 (Msb1p)
- NCE103 (carbonate dehydratase)
- NMD5 (Nmd5p)
- PDE1 (3',5'-cyclic-nucleotide phosphodiesterase PDE1)
- PDE2 (3',5'-cyclic-nucleotide phosphodiesterase)
- PEP7 (Pep7p)
- PGA1 (Pga1p)
- PGK1 (phosphoglycerate kinase)
- PHO84 (phosphate transporter)
- PHR1 (Phr1p)
- PLB1 (Plb1p)
- PMT1 (dolichyl-phosphate-mannose-protein mannosyltransferase)
- PRA1 (Pra1p)
- RAS1 (Ras family GTPase)
- RBT1 (adhesin RBT1)
- RCA1 (Rca1p)
- RFX2 (Rfx2p)
- RGT1 (Rgt1p)
- RHR2 (glycerol-1-phosphatase)
- RIM101 (alkaline-responsive transcriptional regulator)
- RIM13 (Rim13p)
- RIM20 (Rim20p)
- RIM8 (Rim8p)
- ROT2 (glucan 1,3-alpha-glucosidase ROT2)
- SAP1 (aspartyl protease SAP1)
- SAP10 (aspartyl protease SAP10)
- SAP2 (Sap2p)
- SAP3 (aspartyl protease SAP3)
- SAP4 (Sap4p)
- SAP5 (Sap5p)
- SAP6 (aspartyl protease SAP6)
- SAP9 (aspartyl protease)
- SCH9 (serine/threonine protein kinase)
- SEF1 (Sef1p)
- SHE3 (She3p)
- SIR2 (Sir2p)
- SMF11
- SMF12 (divalent metal ion transporter)
- SMI1 (Smi1p)
- SNF5 (Snf5p)
- SOD4 (Sod4p)
- SOD5 (Sod5p)
- SSA2 (Hsp70 family chaperone)
- SSB1 (Hsp70 family ATPase)
- SSD1 (mRNA-binding translational repressor)
- SSK1 (mitogen-activated protein kinase kinase kinase)
- SSN3 (cyclin-dependent serine/threonine protein kinase)
- SUN41 (putative glucosidase)
- SWI1 (Swi1p)
- TCA17
- TDH3 (glyceraldehyde-3-phosphate dehydrogenase (phosphorylating))
- TEC1 (transcription factor TEC1)
- TEF1 (translation elongation factor EF-1 alpha)
- TPI1 (triose-phosphate isomerase)
- TPK2 (cAMP-dependent protein kinase catalytic subunit)
- TSA1 (thioredoxin peroxidase)
- TUP1 (chromatin-silencing transcriptional regulator)
- UEC1 (Uec1p)
- UGA3 (Uga3p)
- URA3 (orotidine-5'-phosphate decarboxylase)
- UTR2 (Utr2p)
- VMA11 (H(+)-transporting V0 sector ATPase subunit c')
- VMA4 (H(+)-transporting V1 sector ATPase subunit E)
- VPS11 (tethering complex subunit)
- VPS51 (Vps51p)
- XOG1 (glucan 1,3-beta-glucosidase)
- YCK2 (serine/threonine protein kinase)
- YWP1 (Ywp1p)
- ZCF1 (Zcf1p)
- ZCF13 (Zcf13p)
- ZCF18 (Zcf18p)
- ZCF29 (Zcf29p)

Identifier: GO:0044403
Parent terms: is a biological process involved in interspecies interaction between organisms
Child terms with annotated genes: multi-species biofilm formation (14); biological process involved in interaction with host (126); biological process involved in interaction with symbiont (4)
